# receptor serine/threonine kinase binding

Organism: Rattus norvegicus
Source: Gene Ontology annotations
Aspect: molecular function
Evidence codes: IEA electronic annotation; IPI physical interaction; ISO sequence orthology

Binding to a receptor that possesses protein serine/threonine kinase activity.

Genes annotated directly (8):
- Fadd (Fas associated via death domain): enables, IPI with Ripk1 PMID:26038570
- Cav1 (caveolin 1): enables, IPI with Grk2 PMID:28162981
- Mdm2 (MDM2 proto-oncogene): enables, IPI with Grk2 PMID:26228571
- Oprd1 (opioid receptor, delta 1): enables, IPI with Grk2 PMID:28381559
- Pebp1 (phosphatidylethanolamine binding protein 1): enables, IPI with Grk2 PMID:27568556
- Oprk1 (opioid receptor, kappa 1): enables, IPI with Grk2 PMID:27865836
- Gpr17 (G protein-coupled receptor 17): enables, IPI with Grk2 PMID:26228571
- Bmp10 (bone morphogenetic protein 10): enables, IEA; ISO

Further genes annotated to more specific terms (22):
Inhba, Cripto, Bmp3, Bmp4, Magi2, Cdh5, Cfc1, Smurf1, Bmp6, Fkbp1a, Acvr1c, Bmp5, Src, Scube3, Bmp2, Nodal, Smad6, Bmp7, Neo1, Synj2bp, Smad7, Pycard

Identifier: GO:0033612
Parent terms: is a signaling receptor binding
Child terms with annotated genes: transmembrane receptor protein serine/threonine kinase binding (22)
